Organism: Sus scrofa
Source: Gene Ontology annotations
Aspect: biological process
Evidence codes: IBA biological aspect of ancestor; IEA electronic annotation

Genes annotated directly (3):
- LRRK2 (leucine rich repeat kinase 2): involved in, IBA; IEA
- AMER1 (APC membrane recruitment protein 1): involved in, IBA; IEA
- CCNYL1 (cyclin Y like 1): involved in, IBA; IEA

Genes annotated directly: involved in, IEA (13):
- BTRC (beta-transducin repeat containing E3 ubiquitin protein ligase)
- CTNND2 (catenin delta 2)
- DACT1 (dishevelled binding antagonist of beta catenin 1)
- EMD (emerin)
- FAM53B (family with sequence similarity 53 member B)
- FZD7 (frizzled class receptor 7)
- GNAQ (G protein subunit alpha q)
- GPC3 (glypican 3)
- GSKIP (GSK3B interacting protein)
- OTULIN (OTU deubiquitinase with linear linkage specificity)
- PSEN1 (presenilin 1)
- RNF14 (ring finger protein 14)
- ZNRF3 (zinc and ring finger 3)

Genes annotated directly: involved in, IBA (5):
- AMER2 (APC membrane recruitment protein 2)
- PPP2R3A (protein phosphatase 2 regulatory subunit B''alpha)
- PTK7 (protein tyrosine kinase 7 (inactive))
- RECK (reversion inducing cysteine rich protein with kazal motifs)
- WWTR1 (WW domain containing transcription regulator 1)

Further genes annotated to more specific terms (135):
ADGRA2, ADNP, AMFR, APC, APC2, APOE, ATP6AP2, AXIN1, AXIN2, BAMBI, BMP2, CAPRIN2, CCAR2, CCDC88C, CDH3, CDON, COL1A1, CSNK1D, CSNK1E, CSNK1G1, CSNK1G2, CSNK1G3, CTNNB1, CTNNBIP1, CYLD,
DAB2, DAB2IP, DACT3, DAPK3, DDX3X, DKK1, DKK2, DKK3, DKK4, DKKL1, DRAXIN, EGF, EGR1, FERMT1, FRAT1, FRMD8, FRZB, FZD6, FZD9, GID8, GLI3, GPC5, GREM1, GSK3A, HHEX,
INVS, JADE1, JRK, KANK1, KREMEN1, LATS1, LATS2, LGR4, LIMD1, LOC102166225, LRP4, LRRK1, LYPD6, LZTS2, MAD2L2, MCC, MDK, MESP1, NFKB1, NKD1, NKD2, NOTUM, NPHP3, NRARP, OTUD5,
PLEKHA4, PPM1A, PPM1B, PPM1N, PPP2CA, PRICKLE1, PTPRO, PTPRU, RNF220, RSPO1, RSPO2, RSPO3, SCEL, SDHAF2, SFRP1, SFRP2, SFRP4, SFRP5, SNAI2, SOST, SOX10, SOX17, SOX4, SOX9, SPIN4,
STK11, STK3, STK4, TBL1XR1, TCF7L2, TGFB1, TLE1, TLE2, TLE3, TLE4, TLE5, TLE7, TMEM131L, TMEM170B, TMEM198, TMEM198B, TMEM278, TMEM88, TNKS, TNKS2, TPBG, TRPM4, UBR5, USP34, USP46,
USP47, USP8, VCP, WDR48, WNK1, WNT11, WNT3A, WNT5A, XIAP, ZRANB1

GO term: regulation of canonical Wnt signaling pathway
Any process that modulates the rate, frequency, or extent of the Wnt signaling pathway through beta-catenin, the series of molecular signals initiated by binding of a Wnt protein to a frizzled family receptor on the surface of the target cell, followed by propagation of the signal via beta-catenin, and ending with a change in transcription of target genes.
Identifier: GO:0060828
Synonyms: regulation of canonical Wnt receptor signaling pathway; regulation of canonical Wnt receptor signalling pathway; regulation of canonical Wnt-activated signaling pathway; regulation of Wnt receptor signaling pathway through beta-catenin
Parent terms: is a regulation of Wnt signaling pathway
Regulates: regulates canonical Wnt signaling pathway
Child terms with annotated genes: negative regulation of canonical Wnt signaling pathway (84); positive regulation of canonical Wnt signaling pathway (68)
